GO term: RNA helicase activity
Species: Dictyostelium discoideum
Database: Gene Ontology annotations
Description: Unwinding of an RNA helix, driven by ATP hydrolysis.
Identifier: GO:0003724
Synonyms: ATP-dependent RNA helicase activity
Parent terms: is a helicase activity; is a ATP-dependent activity, acting on RNA; is a catalytic activity, acting on RNA
Child terms with annotated genes: 5'-3' RNA helicase activity (1); 3'-5' RNA helicase activity (1)
Aspect: molecular function
Evidence codes: IBA biological aspect of ancestor; IEA electronic annotation; ISS sequence or structural similarity

Genes annotated directly (6):
- ascc3l (DEAD/DEAH box helicase): enables, IBA
- ddx1 (DEAD/DEAH box helicase): enables, IEA; ISS; IBA
- ddx3 (DEAD/DEAH box helicase): enables, IEA; ISS; IBA
- dhx15 (DEAD/DEAH box helicase): enables, IEA; ISS
- dhx37 (DEAD/DEAH box helicase): enables, IEA; ISS
- uap56 (ATP-dependent RNA helicase): enables, IEA; ISS; IBA

Genes annotated directly: enables, IEA (12):
ifdA, dhx16, DDB_G0278937, DDB_G0278249, helD, ddx6, dhx33, DDB_G0269986, helB2, dhx35, dhx9, DDB_G0292914

Genes annotated directly: enables, IEA; IBA (28):
helB1, ddx51, ddx24, ddx10, DDB_G0277211, ddx49, ddx52, DDB_G0292010, ddx47, helA, ddx55, ddx41, DDB_G0281925, ddx5, DDB_G0292108, dhx8, ddx20, upf1, ddx27, ddx42, helC, ddx17, ddx18, ddx56, tifA,
DDB_G0275633, DDB_G0293064, ddx31
